Compounds and their targets, Probes & Drugs
Organism: Homo sapiens

PD194607: CD38 (inhibitor; covalent)
AX-024: CD3E (binding agent; biochemical pActivity 9.0)
DRI-C25441: CD40 (biochemical pActivity 5.62; cellular pActivity 5.03); CD40LG (biochemical pActivity 5.62; cellular pActivity 5.03)
DRI-C21045: CD40 (biochemical pActivity 6.06; cellular pActivity 4.77); CD40LG (biochemical pActivity 6.06; cellular pActivity 4.77)
PD207379: CD47 (cellular pActivity 5.0)
sofnobrutinib: CD69 (biochemical pActivity 5.92); KCNH2 (cellular pActivity 4.62); BTK (inhibitor; biochemical pActivity 9.41; cellular pActivity 7.72)
PD180780: CD74 (biochemical pActivity 4.82); MIF (biochemical pActivity 4.82)
PD179953: CD74 (biochemical pActivity 5.1); MIF (biochemical pActivity 5.1)
PD181740: CD74 (biochemical pActivity 5.46); MIF (biochemical pActivity 5.46)
WAY-272528: CD74 (biochemical pActivity 7.05); MIF (biochemical pActivity 7.05)
Dihydrouridine: CDA (biochemical pActivity 4.4)
zebularine: CDA (biochemical pActivity 5.64); ADA (biochemical pActivity 6.0)
cedazuridine: CDA (inhibitor; biochemical pActivity 6.4; drug target)
Tetrahydrouridine: CDA (modulator; biochemical pActivity 6.71)
PD193248: CDAPSI (covalent)
PD193252: CDAPSI (covalent)
CP5V: CDC20 (biochemical pActivity 4.91; cellular pActivity 5.36)
PD178156: CDC25A (biochemical pActivity 4.89)
PD178493: CDC25A (biochemical pActivity 4.92)
PD181436: CDC25A (biochemical pActivity 4.95); CDC25B (biochemical pActivity 4.62)
PD181433: CDC25A (biochemical pActivity 4.96); CDC25B (biochemical pActivity 5.06)
PD179668: CDC25A (biochemical pActivity 5.1)
PD181435: CDC25A (biochemical pActivity 5.11); CDC25B (biochemical pActivity 5.49)
PD181899: CDC25A (biochemical pActivity 5.15); CDC25B (biochemical pActivity 5.34); PTPN1 (biochemical pActivity 4.71)
PD181434: CDC25A (biochemical pActivity 5.23); PTPN1 (biochemical pActivity 4.87); CDC25B (biochemical pActivity 4.96)
VK3-OCH3: CDC25A (biochemical pActivity 5.24); CDC25B (biochemical pActivity 5.19); MAP2K7 (cellular pActivity 4.85)
WAY-385535: CDC25A (biochemical pActivity 5.26); CDC25B (biochemical pActivity 5.04)
Hydroxyethylthio Vitamine K3: CDC25A (biochemical pActivity 5.34); CDC25B (biochemical pActivity 4.8); S100A4 (biochemical pActivity 4.21)
PD119878: CDC25A (biochemical pActivity 5.54); CDC25B (biochemical pActivity 6.7)
PM-20: CDC25A (biochemical pActivity 6.0); CDC25B (biochemical pActivity 5.0); CDC25C (biochemical pActivity 4.4)
vitamin D3: CDC25A (biochemical pActivity 6.05)
CDC25B-IN-1: CDC25A (cellular pActivity 5.52); CDC25B (cellular pActivity 5.07); CDC25C (cellular pActivity 5.72)
Buparvaquone: CDC25B (biochemical pActivity 4.92)
PD119884: CDC25B (biochemical pActivity 5.02); CDC25A (biochemical pActivity 5.41)
PD182439: CDC25B (biochemical pActivity 5.02); DUSP1 (cellular pActivity 4.66)
GN25: CDC25B (biochemical pActivity 5.11); CDC25A (biochemical pActivity 4.58)
PD182774: CDC25B (biochemical pActivity 5.28)
PD220114: CDC25B (biochemical pActivity 5.34); S100A4 (biochemical pActivity 4.85)
PD119882: CDC25B (biochemical pActivity 5.7); CDC25A (biochemical pActivity 6.09); ALPG (biochemical pActivity 4.82)
DA-3003-2: CDC25B (biochemical pActivity 6.09); NSD2 (biochemical pActivity 6.31)
